Pathway: BIOCARTA_RECK_PATHWAY
Species: Rattus norvegicus
Database: MSigDB C2, Enrichment Map gene sets
Note: members projected from human orthologs

Genes (9):
Mmp2, Mmp14, Hras, Reck, Timp1, Timp2, Timp3, Timp4, Mmp9
